# Conventional CD8+ T cell, Brain, Glioblastoma

Organism: Mus musculus
Source: CellMarker 2.0
Tissue: Brain
Condition: Glioblastoma

Marker genes (5):
- Cd3e (CD3 antigen, epsilon polypeptide): reported as CD3; experiment (PMID 32764562)
- Cd44 (CD44 antigen): experiment (PMID 32764562)
- CD8: experiment (PMID 32764562)
- MHCII: experiment (PMID 32764562)
- Ptprc (protein tyrosine phosphatase receptor type C): experiment (PMID 32764562)

Papers: Immune phenotyping of diverse syngeneic murine brain tumors identifies immunologically distinct types. Nature communications 2020 (PMID 32764562)
